M.vrpaappa
Caenorhabditis elegans, Alliance of Genome Resources curated wild-type expression

Uterine muscle 1, of lineage M.vrpaappa.

Identifier: WBbt:0004877
Parent terms: is a um1

Genes expressed here (1):
- unc-53 (Adapter protein unc-53;Calponin-homology (CH) domain-containing protein): (Nematoda Life Stage, in situ reporter) PMID:12091307
